multiple endocrine neoplasia type 1
Mus musculus, Rat Genome Database disease ontology annotations

A multiple endocrine neoplasia that has material basis in a mutation in the MEN1 tumor suppressor gene and is characterized by over active endocrine glands frequently involving tumors of the parathyroid glands, the pituitary gland, and the pancreas.

Identifier: DOID:10017
Synonyms: MEA 1; MEA I; MEN 1; MEN1; MEN1-RELATED CONDITION; MEN I
Parent terms: is a autosomal dominant disease; is a multiple endocrine neoplasia
Evidence codes: IAGP association of genotype and phenotype; IMP mutant phenotype; ISO sequence orthology

Genes annotated directly (6):
- Ret (ret proto-oncogene): ISO from ClinVar PMID:10522989
- Men1 (multiple endocrine neoplasia 1): IAGP from MouseDO; ISO from OMIM; ISO from ClinVar PMID:10090472; 13 more | disease progression, IMP PMID:19620250
- Stk11 (serine/threonine kinase 11): ISO from ClinVar PMID:25741868
- Plcg1 (phospholipase C, gamma 1): ISO from ClinVar PMID:25741868
- Cdc73 (cell division cycle 73, Paf1/RNA polymerase II complex component): ISO from ClinVar PMID:25741868
- Fgf2 (fibroblast growth factor 2): ISO PMID:8098714

Shown not to apply (1):
- Men1 : no association, ISO PMID:12036912
